GO term: prenyl diphosphate synthase activity
Species: Xenopus tropicalis
Database: Gene Ontology annotations
Description: Catalysis of chain elongation of prenyl diphosphate substrates via one or more condensation reactions with isopentenyl diphosphate to generate linear polymers with defined chain lengths.
Identifier: GO:0120531
Synonyms: IPPS activity; isoprenyl pyrophosphate synthase activity
Parent terms: is a prenyltransferase activity
Child terms with annotated genes: dimethylallyltranstransferase activity (2); geranylgeranyl diphosphate synthase activity (1); (2E,6E)-farnesyl diphosphate synthase activity (2); ditrans,polycis-polyprenyl diphosphate synthase [(2E,6E)-farnesyl diphosphate specific] activity (2); all-trans-decaprenyl-diphosphate synthase activity (2)
Aspect: molecular function
Evidence codes: IEA electronic annotation

Genes annotated directly (1):
- ggps1 (geranylgeranyl diphosphate synthase 1): enables, IEA

Further genes annotated to more specific terms (5):
dhdds, fdps, nus1, pdss1, pdss2
